# bone mineralization (GO:0030282)

Organism: Rattus norvegicus
Source: miEAA, GO Annotations indirect mature

microRNAs (4):
rno-miR-101a-3p, rno-miR-150-5p, rno-miR-206-3p, rno-miR-433-3p
